gonadotropin hormone-releasing hormone activity
Gallus gallus, Gene Ontology annotations

The action characteristic of gonadotropin hormone-releasing hormone (GnRH), any of a family of decapeptide amide hormones that are released by the hypothalamus in response to neural and/or chemical stimuli. In at least mammals, upon receptor binding, GnRH causes the release of follicle-stimulating hormone (FSH) and luteinizing hormone (LH) by the anterior pituitary.

Identifier: GO:0005183
Synonyms: GnRH activity; gonadotrophin hormone-releasing hormone activity; LH/FSH-RF; LHRH activity; luteinizing hormone-releasing factor activity; luteinizing hormone-releasing hormone activity
Parent terms: is a hormone activity
Aspect: molecular function
Evidence codes: IBA biological aspect of ancestor; IDA direct assay; IEA electronic annotation

Genes annotated directly (1):
- GNRH1 (gonadotropin releasing hormone 1): enables, IDA PMID:7050119; IEA; IBA
